MP:0003710 abnormal physiological neovascularization
Mus musculus, Enrichr library MGI Mammalian Phenotype 2017

Set type: genes associated with a phenotype

Genes (19):
Spp1 Cd44 B4galt1 Clic4 Rras Nos2 Cxcr3 Ptk2b Mfge8 Rnf213 Epas1 Atp2a2 Itgb3 H2ax Thbs1 Flt1 CCL13 Cxcl12 Mmp9
